MDA-MB-231
Homo sapiens, Harmonizome dataset COSMIC Cell Line Gene CNV Profiles

Set type: cell line
Association: gene-cell line associations by copy number variation of gene across cell lines
Measurement: copy number variation by microarray

Low copy number (27):
- PWRN2 (Prader-Willi region non-protein coding RNA 2)
- SH3GL2 (SH3 domain containing GRB2 like 2, endophilin A1)
- CNTLN (centlein)
- BNC2 (basonuclin zinc finger protein 2)
- FOCAD (focadhesin)
- HACD4 (3-hydroxyacyl-CoA dehydratase 4)
- CNTNAP3B (contactin associated protein family member 3B)
- IFNB1 (interferon beta 1)
- IFNW1 (interferon omega 1)
- IZUMO3 (IZUMO family member 3)
- IFNA21 (interferon alpha 21)
- IFNA4 (interferon alpha 4)
- IFNA16 (interferon alpha 16)
- IFNA17 (interferon alpha 17)
- IFNA14 (interferon alpha 14)
- IFNA10 (interferon alpha 10)
- IFNA7 (interferon alpha 7)
- IFNA22P (interferon alpha 22, pseudogene)
- IFNA5 (interferon alpha 5)
- ELAVL2 (ELAV like RNA binding protein 2)
- KLHL9 (kelch like family member 9)
- IFNA6 (interferon alpha 6)
- IFNA13 (interferon alpha 13)
- IFNA2 (interferon alpha 2)
- IFNA8 (interferon alpha 8)
- IFNA1 (interferon alpha 1)
- IFNE (interferon epsilon)
